# HIV Encephalopathy

Organism: Homo sapiens
Source: Enrichr library DisGeNET
Set type: genes associated with a disease
Resource: https://www.disgenet.org

Genes (30):
IGF2R, DCLRE1C, CCL2, ZNF175, TPPP, LAMC2, SPP1, CLU, TMED2, TNF, APOE, ITIH4, APP, LIG4, CSF2, OPRM1, CD9, CCL8, PCNA, ADA, SST, NOS2, XRCC5, CHP1, ADRB2,
NRSN1, IL6, TNFRSF1A, MIR146A, ADAM10
